Transcription factor: BCL6 (BCL6 transcription repressor)
Organism: Homo sapiens
Source: ChEA3, ReMap ChIP-seq library
Content: genes near the strongest ChIP-seq peaks of the factor, merged over experiments

Putative targets (1452):
CIRBP, MIDN, CIRBP-AS1, ATP5F1D, ITPKB-AS1, ITPKB-IT1, NEAT1, CBARP, LAPTM5, RPS6KB2-AS1, CARNS1, RPS6KB2, PTPRCAP, PPP1CA, FAM174C, BTG2-DT, BTG2, BCL6, TMC6, TMC8, TBC1D10C, LINC01991, IL40, CORO1B, TNFRSF13C,
MIR4420, RN7SL328P, MIR378I, RHOF, LINC01089, SETD1B, CXCR5, LINC01353, LINC01977, RNU6-1238P, CSK, CDC42BPG, CBX8, MIR4513, DENND3, RNU6-487P, MIR4492, MIR6774, RAPGEF1, MIR612, PTPN6, SHISA8, CXCR4, H3C4, RNU7-1,
H2AC7, H2BC7, MIR4505, MIR4736, OAZ1, JSRP1, C12orf57, CXXC5-AS1, CABP4, CD22, GPR152, IRF8, H4C5, MIR142, MIR4321, IER2, STX10, AMH, CXXC5, MIR4316, NFATC1, KISS1R, CBX4, MIR4285, TRIM7,
NKX6-3, MIR7850, LINC01962, ARID3A, TSPOAP1, TMSB4X, CENPM, ARHGAP45, CCR6, FAM167A, BLK, TOR4A, MIR4530, ERCC1, R3HDM4, H4C4, RBM38, ZFP36, PLXNB2, MDS2, PLEKHG2, MIR486-1, DNMT1, S1PR2, MIR4322,
H2BC8, H2AC8, BCL7A, LINC01627, CLCF1, PNPLA2, ZFP36L1, SH2B2, FOSB, SNORA52, TRIM8, PLEKHJ1, EHD1, TRIM41, PIDD1, RPLP2, MIR4638, JUNB, PPM1N, SF3A2, ZNF775, TSPOAP1-AS1, MIR3188, ABCA7, JUND,
MIR6789, CRACR2B, PAX5, MIR5684, UCP2, TMEM131L, SYNGR2, TYMP, CIMAP1B, EFNA2, IKZF1, MIR1227, PER1, MRPL4, MIR339, LINC02354, PEAK3, MYH9, SCO2, ARHGEF1, MKNK2, EZR-AS1, ORAI2, CD151, GRK2,
DEF8, DTX1, EEIG1, CBFA2T3, UPK2, CNN2, RTN2, RNU6-790P, EZR, VAMP2, MIR548H2, H3C6, ANXA2R, SLCO4A1, MIR200CHG, BCL9L, RASA3, CYP2W1, CD79A, MIR661, PIM3, PRR7, BACH2, MIR200C, CCDC106,
INPP5D, TLCD1, UBC, U2AF2, RHOH, SNAI3-AS1, PRR7-AS1, MVD, SMAD7, MIR141, TUBB3, HDAC7, MIR192, KLF16, IZUMO4, COTL1, MIR5188, UBALD2, SLC33A2, MAG, MIR194-2, PPP1R14B, NEK8, FKBP2, IQCN,
MOB3A, MIR6821, PRDX2, MIR5196, LINC02132, NACC1, SLC25A22, H2BC6, PTMA, SLC7A6, REPIN1, TMEM134, RNU6-2, MIR7848, TRMT1, MIR6883, ZFP36L2, PANO1, TMEM259, RNA5SP492, CHIT1, MAPK11, SNAI3, ATN1, LINC01126,
MATN1, ID3, GPT, SNORD4B, GFER, NOXO1, TMEM129, SNORD42A, TACC3, VEGFB, KLHDC7B, PLCB3, PTCH1, LINC01814, H1-3, DNAJC4, H3C2, SYNGR3, SNORD4A, LINGO3, H4C2, NRARP, MIR1244-1, BMF-AS1, IL2RA,
MALAT1, ZEB2-AS1, VASP, SUPT4H1, PTPRJ-AS1, ANKRD13B, NELFB, H2AC4, CHST15, ZNF581, SNORD118, RNU6-1262P, ZNF580, TRPT1, RECQL4, CCDC69, ST6GALNAC6, LRRC14, MBP, NUDT22, SLC35B2, DDIT4-AS1, LINC01484, MIR4647, JADE2,
CYBA, TRAF4, ST6GALNAC4, TMEM107, GIT1, ZNF608, MIR194-2HG, SMAD3, BCAS4, TBC1D17, STPG3-AS1, SNORD42B, PNKP, AKT1S1, IRF4, DDIT4, POLR2E, ITPKB, DENND6B, ABHD17A, MIR4750, LINC01298, ITGB2-AS1, KLHL6, DUSP2,
HOXA9, MIR196B, ZHX2, POLR2L, ANKRD13D, RNASEH2A, SCARNA12, H4C1, F12, MIR6797, HOXA10-AS, DPM2, TSPAN4, MIR33A, RPL23A, SELPLG, GADD45B, TRABD, H4C6, PLEC, IGLJ5, LCK, TCL1B, SLBP, STPG3,
IGLJ4, MGAT3, IGLC1, IGLJ1, H3C1, PPAN-P2RY11, PPAN, IGLJ2, CD72, IGLJ6, CEND1, IGLC2, IGLJ7, HSP90AB1, KLF6, ACTB, IGLL5, KLHL6-AS1, IGLC7, HOXA10, SNORD105, IGLJ3, MIR5571, IGLC3, BCOR,
RAC2, RAB34, RASA3-IT1, UBTF, ANGPTL6, GPR137, ITGB2, RNF166, CTU2, ELK3, RCSD1, SNORD105B, PTPN18, PIP5KL1, LRRK1, RN7SKP239, MIR3960, HAMP, CDK9, TBL3, HMGA1, CDKN1B, RN7SL688P, MIR6787, CTBP1-AS,
TNFRSF1B, H3C11, MIR7846, FBXL16, MIR6782, RN7SL174P, METRN, GM2A, FAM78A, CIMIP2A, ZBTB7B, P2RY11, H1-5, H4C13, TBC1D22A, LINC02332, SOCS3, SPEN, SPON2, SIT1, VOPP1, WDR24, SPRED2, LINC01816, SHMT2,
IGLV3-1, NXPH4, IRF2BP2, TCF3, JMJD8, FAM53B, HOXA11-AS, CUX1, FFAR1, IGKC, RFTN1, H2BC3, FAM167B, LINC01775, GRK6, NCAPH2, LENEP, DHRS12, SCYL1, SCAMP4, ZEB2, H2AC16, HOXA11, FLAD1, ADAT3,
HIC1, COX19, H1-1, SH2D3C, PHF13, ANTKMT, LMF2, BMI1, REXO1, PPP1R16A, HES7, ALG12, KLF2, SLC16A3, MAPK12, FOXH1, STUB1, H2BC5, APOLD1, NFKBIE, CIITA, IGKJ5, MC1R, KLHL21, CRELD2,
ATP2A3, ZNF213-AS1, MIR4258, TRAC, TUBB4B, TMEM88, H3C3, IGKJ4, SYK, MIR212, IGKJ3, CKS1B, ASTL, SHC1, ISG20, MIR132, MED29, IGKJ2, PAF1, MIR6835, CERK, KDM6B, CDC37, IGKJ1, LYL1,
FPGS, FAM53B-AS1, MIDEAS, BBC3, PFN3, ABHD15, CHMP2A, RNU2-60P, TRAJ1, LRRC32, PDE4A, HOXA7, PAQR4, TSSC4, BCL11A, PHB2, UBE2M, MZF1-AS1, LMNB2, SELENOO, CYB5D1, TRAJ2, FBXL18, EMG1, PHF19,
PPP1R37, FIBP, RN7SL121P, SNORD96A, RNU6-927P, BAD, TRAJ3, IL17C, BORCS6, CCDC85B, FNBP1, SENCR, H4C7, RHBDL1, TRAJ4, PDCD4, ZNF213, PTK6, PKMYT1, TP53I13, MIR6807, GEMIN7-AS1, PTOV1-AS2, LMAN1L, H4C12,
TUBA4B, H1-4, BIK, SNORD95, DUSP5, THOC6, HCFC1R1, PDCD4-AS1, RPS19BP1, MATN1-AS1, TRAJ5, LIME1, H2BC15, SASH3, TRAJ9, KREMEN2, TRAJ10, SLC15A4, TRAJ7, SNN, LTBP3, TRAJ6, ZC3H12D, RNF151, TRAJ11,
TUT1, H2AC15, TRAJ12, ICAM1, SSBP4, RN7SL541P, FOS, SLC2A4RG, RNF216-IT1, CD79B, ZNF395, TLE3, SORL1, TRAJ13, CCM2, CRTC2, CYRIB, IL21R, SOCS1, SRMS, MTA2, CD27, SNHG15, LRRC24, TRAJ14,
CD27-AS1, MIR7106, KIFC2, NOTCH1, TAPBPL, SERPINB9P1, ROM1, DLEU2, RARA-AS1, CLDN6, CCDC9, PIK3C2B, HAGHL, FNDC11, CIC, CCDC78, TRIM28, EML3, RN7SL45P, RN7SL116P, USF2, ZFTRAF1, ATXN7L3, IGLV4-3, TRAJ16,
NALT1, GCSAM, MIR4674, ALOXE3, FAU, MRPL49, SNORA9, MAPKAPK3, MIR567, CISH, ATF4, ARID1B, RN7SL525P, CCDC107, RPS16, MIR4526, TRAJ17, MIR3190, H3C7, FMNL1, WNT10A, RN7SL473P, MIR6751, ZNRD2-DT, ZNRD2,
GREP1, SUPT5H, FAM89B, ZNHIT2, TRAJ18, H4C11, TNFRSF12A, TRAJ19, BMF, MIR4466, ID2, TRAJ20, MIR6737, RN7SL600P, SNORA78, CTSW, POLD4, RHOT2, GLB1L, STK16, MIR4749, TRAJ21, ID2-AS1, ZNF784, SH2B3,
KCNK4, SYVN1, SNHG9, PRM1, H2BC9, RPS2, H2AC14, COXFA4L2, IRF2BPL, H2BC14, PPM1M, CBX2, RMI2, CFAP418-AS1, LINC01547, FERMT3, RNU6-9, SLX9, TRAJ22, NINJ2, COMMD3-BMI1, MARK4, GEMIN7, H3C12, H2AC17,
POLM, MIR4464, NFKBID, EIF3G, HCST, TNK2-AS1, MED16, EHBP1L1, H2BC17, LINC02362, ENO2, NUDT8, CATSPERZ, ESRRA, EEF1G, TRAJ23, IRF2, COMMD3, H3C10, ZMIZ1, TRAJ24, CFAP73, HNRNPL, EFEMP2, PANX2,
LINC01686, HES1, MIR6731, MIR6088, NANOS3, TEDC1, TRIM47, C8orf82, ERF, CD81-AS1, TRAJ25, LINC02288, P2RX5-TAX1BP3, HOXA3, PTOV1-AS1, SLC35E1, P2RX5, TRAJ26, AIP, ZMIZ1-AS1, GPX4, GATD1, MYC, SLC2A1-DT, PLEKHF2,
TWF2, SLC2A1, DENND4B, MIR6750, ZNF296, IL19, SH3BP1, ANKRD11, PYGO2, MGAT3-AS1, SEPTIN6, SPG7, CRIP1, CALM1, MIR23A, IL10, TMEM151B, ZBTB45, ATP6V1E2, SNORA64, MIR27A, ADAMTSL4-AS1, MIR6775, BCL2L11, PTOV1,
LMO4, RACK1, CLDN9, OVCA2, PROCA1, MAP3K8, PHF23, MYO1G, H2AC13, MIR24-2, NECAB3, PRDM15, PCBP1-AS1, HSF4, RN7SL236P, ZBTB48, TRAJ27, GRHPR, H2BC13, CCDC88C, MAN2A2, CREB3L4, ARID5B, TFEB, RHOQ,
CASC11, RFC2, GABARAP, TRAJ28, PRM2, TRADD, TBX10, SNORA10, LINC02363, B3GAT3, PRDM10, FBXL8, PRDM10-DT, E2F2, BMP7, ZNF598, DVL2, SQSTM1, AEBP1, TRIB2, TONSL, MGAT4B, NPW, MAF1, SLC39A1,
PDE9A, TMUB1, TM7SF2, TNP2, HOXA6, PRM3, UCP3, TBL1XR1, AGAP3, USP3, SERPINB9, GPR146, TRAJ29, DBN1, SNORA80B, HEXIM1, E2F1, UMODL1, ZBTB46-AS1, MIR4722, CLMB, TRAJ30, CENPBD1P, LINC01975, TRAPPC14,
NOL3, PDXK, MDM4, ZBTB7A, H4C9, FASTK, CD81, MIR4462, TGFBR2, MIR4658, FOSL1, ZNF48, CFL1, CYC1, BICDL2, SPAG6, MIR6855, PFN1, ENO3, QSOX2, TMEM235, MIR6813, TNK2, H2BC12, GNB2,
CYTH4, TRAJ31, MCAT, ACTL10, MEF2D, H2AC12, FES, FOXO1, CD180, MGAT1, SH3TC1, USP7, ABHD15-AS1, TYROBP, LINC02265, MCL1, MIR3143, SLC34A3, MIR6747, WDR97, TMEM132A, AKNA, AP3D1, MIR5194, ODC1,
TRMT112, PRDX5, GIGYF1, MIR1181, PPP1R35, TRAJ32, MYL11, RNF213, DOT1L, GPAA1, PDXP, RGS16, LINC02255, RNF126, KCNC3, LIMD2, DDX54, RITA1, SHARPIN, TBC1D10B, PLA2G15, RNU7-26P, MIR6838, LSR, BAIAP3,
SMIM29, LINC01993, TRAJ33, MIR4724, RPS19, ZNF710-AS1, UMODL1-AS1, SYCE3, CYTH1, NUAK2, MIR6847, EPN1, PGGHG, MEF2C-AS2, TNFSF8, EXOSC4, TRAJ34, FAM43A, MIR1229, SPIB, DENND2D, IL4R, PRDM2, RNF44, MIR4257,
TONSL-AS1, RASAL1, ACTG1, GSK3A, MIR6822, WDR74, RNU2-2, TRAJ35, PPP6R1, H2AC11, ACY3, NRROS, TCEA2, PIGX, IRF1, MIR9-2, MIR324, PLK3, S1PR4, SOX18, H2BC11, DYNLT4, FRMD8, KCNN3, GASAL1,
MYBPC2, HSPBP1, PALD1, STK17B, DBP, TRAJ36, LAMTOR4, SP110, CSRNP1, GPS2, TCF7, FKBP5, BTBD19, PIEZO1, NDUFB10, LINC01063, ANKMY1, ELP5, FCRLB, MIEF1, BFSP2-AS1, CHD2, MBLAC1, TRAJ37, MZF1,
MIR6893, TRAF1, RNASEH2B, RGS19, LINC02280, SLCO4A1-AS1, CTCF, ADGRB2, PPP1R9B, IGF2BP3, CYRIA, MIR548O, RNA5SP104, WDR90, RNASEH2B-AS1, MIR6881, SURF1, SURF2, TRAJ38, ISYNA1, OPRL1, TSPAN14, HDAC10, RHBDF2, PBXIP1,
PDLIM7, ZCWPW1, AMN, VMA22, MIR3175, MIR4254, GRINA, GAL3ST4, DLG4, TRAJ39, BTG1, MEPCE, H2AX, H1-2, RN7SL2, MUS81, RNF224, CTDNEP1, FURIN, IMP4, ADM, SEPTIN1, ACOXL-AS1, CCND2, RNPEPL1,
SUSD3, MEF2B, MRPS18A, ZBTB46, HOTTIP, TRAJ40, EPS15, DGKD, BRSK1, GRIN3B, TK1, AFMID, MNT, TRAJ41, RALGDS, LINC01841, FFAR3, NR4A1, H3C8, TRAJ42, SLC15A3, SRP14-DT, TRAJ43, PGS1, RNU5F-1,
SH3BGRL3, TAF6, RN7SL219P, TRAJ44, CNPY4, H2BC10, NR1H2, SRP14, RBM17, TRAJ45, THAP3, HNRNPF, AMPD3, TRAJ46, PPDPF, NLRP6, TMEM91, RPL19, IFI30, TRAJ47, MIR4425, CASTOR1, CHD7, SLC25A11, CDHR2,
TOX, NAB2, CCDC57, CYSRT1, NEURL4, TRIM65, GANAB, SOX4, LINC01619, CSNK1G2, RAI1, FOXP1-IT1, AP4M1, LINC01970, RNF167, MIR4673, MCM7, NCLN, IRAG2, SHFL, CCND2-AS1, RNU2-23P, RAI1-AS1, ITM2C, ADGRE5,
PLEKHA2, BTBD2, ACADVL, SMCR5, NHERF1, ADAMTSL4, TAGAP, MIR3615, SF1, MIR4648, WBP2, SLC7A5, NEMP1, PRMT1, RASSF3, CD69, SNORD36C, HMCES, N4BP3, HOXA13, EIF5A, HEXIM2, TRAJ48, SNORD36A, NEK6,
TPM4, AHDC1, RAPGEF3, SNORD36B, CACNB1, BCR, NDUFV1, GRN, LINC01220, CD2BP2, PXK, UBE2I, MIR425, ST14, MSH6, TLR9, NDUFV1-DT, NDUFAF3, SEL1L3, C20orf144, MEN1, SNORD24, SPIRE2, RPL3L, MIR191,
TRAJ49, MIR623, SUSD6, MIR629, LTC4S, EPN2-AS1, RNU7-181P, AHNAK, TGFB1, RN7SL466P, LASP1, CD7, SPESP1, MLLT10, ANKZF1, ATG9A, MMP25, PIM2, SP9, MIR106B, DIPK1A, PGAM2, MIR589, MIR93, INAFM1,
RNU6-638P, TMEM109, MIR25, VPS28, CHI3L2, LINC02205, RPL7A, MIR4645, IFITM5, KLHL36, MED22, TRAJ50, IRF3, SMIM20, FSCN2, DEAF1, FOXP1, CDCA4, DDA1, JAG2, IQSEC1, LHX3, SPAG7, BCL2L12, ST3GAL1,
RPL18, MIR6752, RUFY3, RNF208, SKIDA1, LDLR, ABHD8, CFLAR, MYO1C, ANP32A, MIR4325, TBX6, SPHK2, MIR4710, MIR6090, MIR4649, CDC25B, GFOD1-AS1, CENPB, CNR2, MIR1282, SLC38A2, IRS1, FOXO3, GPER1,
ACSF3, DALRD3, CAMKK1, MIR378F, FANCA, PPP4C, MXI1, INTS5, SNORD3J, CTDSP1, NUDT14, ZNF771, CD52, MIR6749, PLEKHG1, LINC01855, GPCPD1, RINL, C2CD2L, RNU6-784P, RELT, LFNG, RAB11FIP1, MAP3K14-AS1, ZNF837,
GPC2, DUSP28, P2RX1, RIPOR1, STAG3, CAPN10-DT, CAPN10, DOK3, MIR193B, UBXN11, PSD2-AS1, MIR193BHG, LPAR2, OTULIN, STX5, SEPHS1, BHLHE41, COPS6, TSPO, ATG101, B3GNT9, HYPK, CARD19, DIDO1, PUSL1,
USP5, PUS1, CDCA3, MIR5189, GID8, RNU6-1223P, MIR6864, JAZF1-AS1, CHRAC1, HOXA5, MIR548C, TNS3, GFOD1, CSNK1D, TRAJ52, PIK3CD, LINC00847, HMBS, JAZF1, ACAP3, MIR6865, RNU6-520P, RABAC1, CD68, ADORA2A,
SSPN, RMND5B, RPL13A, ZNF205, NOTUM, DPH1, LINC01754, CYBC1, SNORA67, SNORA48, SNORD10, MIR5787, SERPINB6, SNORD32A, SOX12, ARFRP1, HEIH, FASN, MIR26B, RN7SL363P, SNORD33, SNORD34, RNU2-6P, NQO2, LINC01011,
SNORD35A, CRIP2, ZBTB35, MAP4K2, CLECL1, RGCC, MIR4632, ACAP1, MKLN1, MIR365A, EIF4A1, SLC25A45, USP3-AS1, KLF10, LINC-PINT, SMCR2, RNU5D-1, MYADML2, MIR6829, SPATA2L, ZGPAT, KAZALD1, AEN, PIK3R2, FYTTD1,
LRRC25, SERINC4, PLPP7, RPS11, PIK3CD-AS1, NCOR2, SNORD22, VAMP1, UNC45A, TUBA4A, SMG9, SKI, LSM4, PYCR1, IER5, TK2, OGA, CKLF, WDR6, MIRLET7G, STK40, CKLF-CMTM1, KCNIP2-AS1, RARA, KMT2B,
SERTAD1, CCDC97, TPGS1, JDP2, CYB5R3, CA11, NCOA7, LINC00996, THEMIS2, TALDO1, RN7SL288P, NAT9, SSTR3, CDT1, MIR6727, RN7SL402P, SNORD35B, GNAI2, SLC38A12, YIF1A, MATCAP1, PITPNM2-AS1, GNB1, SBF2, SNORD30,
ZNF860, PLCD3, FBXL22, CARINH, HIVEP1, RPS5, CIAO3, MIR181C, OTUD1, FGR, RNASE4, RIPOR2, LRCH4, GPR107, MILIP, ANG, BEST4, CD83, MAFG, TUBGCP6, MIR4754, PIK3AP1, TNFSF9, ALDOA, SPACDR,
MIR181D, STK10, ZFPM1, ABCG1, FLT3LG, LKAAEAR1, RN7SL385P, AANAT, ABR, MIATNB, UBE2O, RNU6-1, PIM1, ADO, CDK5R1, DNAJB2, DPH7, C20orf181, IGKV4-1, ENTPD8, GMIP, RN7SL684P, PNRC2, TUSC2, SERTAD3,
SACK1E, SNORD28
